Relations of Homo sapiens PLK4 in curated interaction databases, through Pathway Commons

PLK4 interacts with ACE (IntAct/BioGRID) [PMID 24981860]; ACTA1 (BioGRID) [PMID 27872092]; ACTBL2 (BioGRID) [PMID 27872092]; ACTR2 (BioGRID) [PMID 27872092]; ACTR3 (BioGRID) [PMID 27872092]; AIF1L (BioGRID) [PMID 27872092]; AIRIM (IntAct/BioGRID) [PMID 25416956]; ALMS1 (BioGRID) [PMID 24613305, 27872092]; AMY1A (IntAct/BioGRID) [PMID 24981860]; AMY1B (IntAct/BioGRID) [PMID 24981860]; AMY1C (IntAct/BioGRID) [PMID 24981860]; APC (BioGRID) [PMID 27872092]; ARPC1A (BioGRID) [PMID 27872092]; ARPC1B (BioGRID) [PMID 27872092]; ARPC2 (BioGRID) [PMID 27872092]; ARPC5 (BioGRID) [PMID 27872092]; ARR3 (IntAct/BioGRID) [PMID 25416956]; ATP9A (IntAct/BioGRID) [PMID 26496610]; BTRC (IntAct/DIP/BioGRID) [PMID 20516151, 25503564, 26871637]; CAMK2D (BioGRID) [PMID 27872092]; CAPZA2 (BioGRID) [PMID 27872092]; CCDC15 (BioGRID) [PMID 24613305]; CCSER2 (BioGRID) [PMID 27872092]; CCT2 (IntAct/BioGRID) [PMID 26496610]; CCT6A (IntAct/BioGRID) [PMID 26496610].
PLK4 interacts with CDC42BPA (BioGRID) [PMID 27872092]; CDK5RAP2 (BioGRID) [PMID 24613305]; CENPJ (IntAct/BioGRID) [PMID 20531387, 27872092]; CEP128 (BioGRID) [PMID 24613305]; CEP131 (BioGRID) [PMID 24613305]; CEP135 (IntAct/DIP) [PMID 24997597]; CEP152 (IntAct/DIP/BioGRID) [PMID 20852615, 21059844, 24613305, 24997597, 26188084, 26496610 and 2 more]; CEP192 (IntAct/DIP/BioGRID) [PMID 24613305, 24997597, 26188084, 27872092]; CEP250 (BioGRID) [PMID 24613305]; CEP350 (BioGRID) [PMID 24613305, 27872092]; CEP43 (BioGRID) [PMID 27872092]; CEP63 (BioGRID) [PMID 24613305, 27872092]; CEP76 (IntAct) [PMID 27107012]; CEP85 (BioGRID) [PMID 24613305, 27872092]; CGN (BioGRID) [PMID 27872092]; CHD3 (IntAct/BioGRID) [PMID 21900206]; CLNS1A (IntAct/BioGRID) [PMID 24981860]; CSPP1 (BioGRID) [PMID 24613305]; CYLD (BioGRID) [PMID 31762063]; DNAJB13 (IntAct/BioGRID) [PMID 32296183]; DOCK7 (BioGRID) [PMID 24613305]; DUSP23 (IntAct/BioGRID) [PMID 27880917]; ECT2 (IntAct/DIP) [PMID 20348415]; EIF4B (IntAct/BioGRID) [PMID 24981860]; ELOA (IntAct/BioGRID) [PMID 25416956, 32296183].
PLK4 interacts with ENTR1 (BioGRID) [PMID 24613305, 27872092]; ERH (IntAct/BioGRID) [PMID 24981860]; FAM131B (BioGRID) [PMID 27872092]; FAM83H (BioGRID) [PMID 24613305]; FBXW11 (BioGRID) [PMID 24613305]; FBXW5 (BioGRID) [PMID 21725316]; FLII (BioGRID) [PMID 27872092]; FRMPD1 (BioGRID) [PMID 27872092]; GAS2L3 (BioGRID) [PMID 27872092]; GAS8 (IntAct/BioGRID) [PMID 32296183]; GJA1 (BioGRID) [PMID 27872092]; GNAI2 (BioGRID) [PMID 27872092]; GNG12 (BioGRID) [PMID 27872092]; GSN (BioGRID) [PMID 27872092]; H1-2 (IntAct/BioGRID) [PMID 24981860]; H2AC1 (BioGRID) [PMID 27872092]; H2AC4 (IntAct/BioGRID) [PMID 24981860]; H2AC8 (IntAct/BioGRID) [PMID 24981860]; H2AZ1 (BioGRID) [PMID 27872092]; HSPA1A (BioGRID) [PMID 36736316]; HSPA1B (BioGRID) [PMID 36736316]; HSPA7 (BioGRID) [PMID 36736316]; HSPH1 (BioGRID) [PMID 36736316]; KIAA1671 (BioGRID) [PMID 24613305]; KIF2A (BioGRID) [PMID 24613305].
PLK4 interacts with LRRFIP2 (BioGRID) [PMID 27872092]; LSR (BioGRID) [PMID 27872092]; LZTS2 (BioGRID) [PMID 24613305]; MAD1L1 (IntAct) [PMID 27107012]; MAGED1 (BioGRID) [PMID 24613305]; MAP1B (IntAct/BioGRID) [PMID 24981860]; MIB1 (BioGRID) [PMID 25795303]; MPRIP (BioGRID) [PMID 27872092]; MTUS2 (IntAct/BioGRID) [PMID 16189514]; MYCBP2 (BioGRID) [PMID 24613305]; NEDD1 (BioGRID) [PMID 24613305, 27872092]; NEK7 (BioGRID) [PMID 31762063]; NEXN (BioGRID) [PMID 27872092]; NME7 (BioGRID) [PMID 27872092]; OFD1 (BioGRID) [PMID 24613305]; OSBPL3 (IntAct/BioGRID) [PMID 32296183]; P4HB (IntAct) [PMID 32814053]; PCNT (BioGRID) [PMID 24613305]; PIBF1 (IntAct) [PMID 27107012]; PLK1 (BioGRID) [PMID 24613305]; PLOD1 (IntAct/BioGRID) [PMID 28514442, 33961781]; PNPLA8 (IntAct/BioGRID) [PMID 26496610]; POTEI (BioGRID) [PMID 27872092]; PPM1B (IntAct/BioGRID) [PMID 24981860]; PPP2CA (BioGRID) [PMID 36736316].
PLK4 interacts with PPP2CB (BioGRID) [PMID 36736316]; PRDM16 (BioGRID) [PMID 32296183]; PRDM4 (HPRD) [PMID 16189514]; PTDSS1 (IntAct/BioGRID) [PMID 26496610]; RBFOX1 (BioGRID) [PMID 26496610]; RBFOX2 (IntAct) [PMID 26496610]; RBM10 (IntAct/BioGRID) [PMID 24981860]; SASS6 (BioGRID) [PMID 24613305, 27872092]; SDF4 (IntAct/BioGRID) [PMID 26496610]; SF3B1 (IntAct/BioGRID) [PMID 24981860]; SF3B3 (IntAct/BioGRID) [PMID 24981860]; SF3B4 (IntAct/BioGRID) [PMID 24981860]; SFN (IntAct/BioGRID/HPRD) [PMID 16189514, 36931259]; SH3BGRL2 (BioGRID) [PMID 27872092]; SKIC8 (IntAct/BioGRID) [PMID 24981860]; SMAD4 (BIND/HPRD) [PMID 15761153]; SORCS3 (IntAct/BioGRID) [PMID 24981860]; SPAG5 (IntAct/BioGRID) [PMID 32296183]; SPATA2 (BioGRID) [PMID 31762063]; SPICE1 (BioGRID) [PMID 24613305]; SPIN1 (IntAct/BioGRID) [PMID 24981860]; SPR (BioGRID) [PMID 36736316]; STIL (IntAct/BioGRID) [PMID 24613305, 26188084, 27872092]; STK38 (IntAct/BioGRID) [PMID 24981860]; STK38L (IntAct/BioGRID) [PMID 24981860].
PLK4 interacts with SYNPO2 (IntAct/BioGRID) [PMID 26496610]; TAX1BP3 (IntAct/BioGRID) [PMID 21988832]; TEC (HPRD) [PMID 11489907]; TENT5B (IntAct/BioGRID) [PMID 32296183]; TENT5C (IntAct/BioGRID/HPRD) [PMID 16189514]; TFIP11 (IntAct/BioGRID) [PMID 32296183]; TGFBR1 (BIND/HPRD) [PMID 15761153]; TMOD2 (BioGRID) [PMID 27872092]; TRIM54 (IntAct/BioGRID) [PMID 32296183]; TTK (BioGRID) [PMID 24613305]; TUBA1B (IntAct/BioGRID) [PMID 24981860]; TWF1 (BioGRID) [PMID 27872092]; TXNL1 (BioGRID) [PMID 27872092]; USP54 (BioGRID) [PMID 24613305]; VIRMA (BioGRID) [PMID 29507755]; WDR1 (BioGRID) [PMID 27872092]; YWHAB (IntAct/BioGRID) [PMID 28514442, 33961781]; YWHAE (IntAct/BioGRID) [PMID 35271311, 36931259]; YWHAG (IntAct/BioGRID) [PMID 28514442, 33961781]; YWHAH (IntAct/BioGRID) [PMID 28514442, 33961781]; YWHAQ (IntAct/BioGRID) [PMID 28514442, 33961781]; YWHAZ (BioGRID) [PMID 35271311]; ZBTB39 (IntAct/BioGRID) [PMID 32296183].
PLK4 is in a complex with CEP152 (IntAct) [PMID 14681455]; CEP192 (IntAct) [PMID 14681455].